Organism: Candida parapsilosis CDC317
Source: Gene Ontology annotations
Aspect: molecular function
Evidence codes: IEA electronic annotation

Genes annotated directly: enables, IEA (34):
CPAR2_603540, CPAR2_802990, MST1, MSW1, FRS2, TYS1, WRS1, MSF1, CPAR2_801890, MSM1, GRS1, NAM2, SES1, CDC60, VAS1, CPAR2_803080, MSK1, CPAR2_802340, MES1, DPS1-1, CPAR2_703820, ILS1, CPAR2_703840, GLN4, THS1,
CPAR2_603160, ALA1, DED81, KRS1, CPAR2_107220, CPAR2_701050, CPAR2_802020, GUS1, CPAR2_109290

Further genes annotated to more specific terms (1):
- HTS1

GO term: aminoacyl-tRNA ligase activity
Catalysis of the formation of aminoacyl-tRNA from ATP, amino acid, and tRNA with the release of diphosphate and AMP.
Identifier: GO:0004812
Synonyms: aminoacyl-tRNA synthetase activity
Parent terms: is a ligase activity, forming carbon-oxygen bonds; is a catalytic activity, acting on a tRNA
Child terms with annotated genes: glutamate-tRNA ligase activity (1); histidine-tRNA ligase activity (1); isoleucine-tRNA ligase activity (1); proline-tRNA ligase activity (2)
